open rectifier potassium channel activity
Xenopus tropicalis, Gene Ontology annotations

Enables the transmembrane transfer of a potassium ion by an open rectifier voltage-gated channel. An open rectifier current-voltage relationship is one in which the direction of rectification depends on the external potassium ion concentration.

Identifier: GO:0005252
Parent terms: is a voltage-gated potassium channel activity
Aspect: molecular function
Evidence codes: IEA electronic annotation

Genes annotated directly (2):
- kcnk3 (potassium channel, two pore domain subfamily K, member 3): enables, IEA
- kcnk15 (potassium channel, two pore domain subfamily K, member 15): enables, IEA
